# Fliedner-Zweier syndrome

Organism: Xenopus laevis
Source: Alliance of Genome Resources disease annotations
Evidence codes: IEA electronic annotation

A syndromic intellectual disability characterized by variable manifestations including mild intellectual disability, seizures, behavioral abnormalities, and skeletal and structural anomalies that has material basis in heterozygous mutation in the SCAF4 gene on chromosome 21q22.

Associated genes (2):
- scaf4.S (SR-related CTD associated factor 4 S homeolog): implicated via orthology, IEA based on SCAF4 (Hsa)
- scaf4.L (SR-related CTD associated factor 4 L homeolog): implicated via orthology, IEA based on SCAF4 (Hsa)

Identifier: DOID:0070653
Synonyms: FZS; SCAF4-related syndromic intellectual disability
Parent terms: is a autosomal dominant disease; is a syndromic intellectual disability
